Latrodectus geometricus: curated Gene Ontology annotations
Source: UniProt-GOA
Evidence codes: EXP inferred from experiment; ISS sequence or structural similarity

extracellular region (cellular component, GO:0005576)
- L7XCU0 (Alpha-latrotoxin-Lg1a): located in, EXP PMID:33163957
- V9QF69 (Alpha-latrotoxin associated low molecular weight protein): located in, ISS
- V9QFG7 (Alpha-latrotoxin associated low molecular weight protein 2): located in, ISS
